Phenotype: hydrostatic pressure resistance: decreased
Species: Saccharomyces cerevisiae S288C
Database: Saccharomyces Genome Database phenotype annotations
Description: The level of resistance to increased hydrostatic pressure.
Child terms with annotated genes: hydrostatic pressure resistance: decreased (glycerol) (1)

Genes whose perturbation gives this phenotype (116):
- PEP5 (tethering complex subunit PEP5): null, systematic mutation set, high pressure (25MPa), growth is reduced by 50% of more relative to wt after exposure to high pressure in a hydrostatic cha PMID:18245339; null, classical genetics, high pressure (25MPa), marked increased in sensitivity to high pressure PMID:32801125
- MTC4 (Mtc4p): null, systematic mutation set, high pressure (25MPa), growth is reduced by 50% of more relative to wt after exposure to high pressure in a hydrostatic cha PMID:18245339; null, classical genetics, high pressure (25MPa), growth is reduced relative to wt after exposure to high pressure in a hydrostatic chamber; restorati PMID:31797992
- TRP2 (anthranilate synthase TRP2): null, systematic mutation set, high pressure (25MPa), growth is reduced by 50% of more relative to wt after exposure to high pressure in a hydrostatic cha PMID:18245339
- SAC7 (GTPase-activating protein SAC7): null, classical genetics, high pressure (25MPa), moderate growth defect at 25MPa indicating sensitivity to high pressure PMID:37379203
- SRB5 (Srb5p): null, systematic mutation set, high pressure (25MPa), growth is reduced by 50% of more relative to wt after exposure to high pressure in a hydrostatic cha PMID:18245339
- NBP2 (adaptor protein NBP2): null, systematic mutation set, high pressure (25MPa), growth is reduced by 50% of more relative to wt after exposure to high pressure in a hydrostatic cha PMID:18245339
- TRP4 (anthranilate phosphoribosyltransferase): null, systematic mutation set, high pressure (25MPa), growth is reduced by 50% of more relative to wt after exposure to high pressure in a hydrostatic cha PMID:18245339
- MEH1 (Meh1p): null, classical genetics, high pressure (25MPa), growth is reduced relative to wt after exposure to high pressure in a hydrostatic chamber; growth is PMID:18245339; null, systematic mutation set, high pressure (25MPa), growth is reduced by 50% of more relative to wt after exposure to high pressure in a hydrostatic cha PMID:18245339; null, classical genetics, high pressure (25MPa), marked high pressure sensitivity PMID:32801125
- SWI6 (transcriptional regulator SWI6): null, classical genetics, high pressure (25MPa), significant increase in high pressure sensitivity PMID:37379203
- SNF6 (Snf6p): null, systematic mutation set, high pressure (25MPa), growth is reduced by 50% of more relative to wt after exposure to high pressure in a hydrostatic cha PMID:18245339
- ATP15 (F1F0 ATP synthase subunit epsilon): null, systematic mutation set, high pressure (25MPa), growth is reduced by 50% of more relative to wt after exposure to high pressure in a hydrostatic cha PMID:18245339
- ARG82 (inositol polyphosphate multikinase): null, systematic mutation set, high pressure (25MPa), growth is reduced by 50% of more relative to wt after exposure to high pressure in a hydrostatic cha PMID:18245339; null, classical genetics, high pressure (25MPa), growth is reduced relative to wt after exposure to high pressure in a hydrostatic chamber; restorati PMID:31797992
- TOR1 (phosphatidylinositol kinase-related protein kinase TOR1): null, classical genetics, high pressure (25MPa), marked high pressure sensitivity PMID:32801125
- HFI1 (Hfi1p): null, systematic mutation set, high pressure (25MPa), growth is reduced by 50% of more relative to wt after exposure to high pressure in a hydrostatic cha PMID:18245339
- DUN1 (serine/threonine protein kinase DUN1): null, classical genetics, high pressure (25MPa) PMID:34728328
- MAY24 (May24p): null, systematic mutation set, high pressure (25MPa), growth is reduced by 50% of more relative to wt after exposure to high pressure in a hydrostatic cha PMID:18245339; null, classical genetics, high pressure (25MPa), dramatic growth defect when subject to high pressure in a hydrostatic chamber PMID:31797992; null, classical genetics, high pressure (25MPa), reduced growth rate of the deletion mutant when subject to high pressure in a hydrostatic chamber PMID:31797992; 1 more
- HOG1 (mitogen-activated protein kinase HOG1): null, classical genetics, high pressure (25MPa), severe growth defect at 25MPa indicating sensitivity to high pressure PMID:37379203
- HSP104 (chaperone ATPase HSP104): null, homozygous diploid, reduced temperature (4°C) | high pressure (100MPa), less than 50% relative barotolerance after treatment with a pressure of 100 MPa for 16 hours at 4 de PMID:12910389
- BEM2 (GTPase-activating protein BEM2): null, classical genetics, high pressure (25MPa), severe growth defect at 25MPa indicating sensitivity to high pressure PMID:37379203
- PEP12 (SNAP receptor PEP12): null, classical genetics, high pressure (25MPa), marked increased in sensitivity to high pressure PMID:32801125
- SWI4 (SBF complex DNA-binding subunit SWI4): null, classical genetics, high pressure (25MPa), significant increase in high pressure sensitivity PMID:37379203
- MTC2 (Mtc2p): null, systematic mutation set, high pressure (25MPa), growth is reduced by 50% of more relative to wt after exposure to high pressure in a hydrostatic cha PMID:18245339; null, classical genetics, high pressure (25MPa), growth is reduced relative to wt after exposure to high pressure in a hydrostatic chamber; restorati PMID:31797992
- SLM4 (Slm4p): null, systematic mutation set, high pressure (25MPa), growth is reduced by 50% of more relative to wt after exposure to high pressure in a hydrostatic cha PMID:18245339; null, classical genetics, high pressure (25MPa), marked high pressure sensitivity PMID:32801125
- MKK1 (mitogen-activated protein kinase kinase MKK1): null, classical genetics, high pressure (25MPa), moderate growth defect at 25MPa indicating sensitivity to high pressure PMID:37379203
- RPL1B (60S ribosomal protein uL1 RPL1B): null, systematic mutation set, high pressure (25MPa), growth is reduced by 50% of more relative to wt after exposure to high pressure in a hydrostatic cha PMID:18245339
- VPS51 (Vps51p): null, classical genetics, high pressure (25MPa), marked increased in sensitivity to high pressure PMID:32801125
- PIB2 (Pib2p): null, classical genetics, high pressure (25MPa), marked high pressure sensitivity PMID:32801125
- LTE1 (mitotic regulator LTE1): null, systematic mutation set, high pressure (25MPa), growth is reduced by 50% of more relative to wt after exposure to high pressure in a hydrostatic cha PMID:18245339
- MOT2 (CCR4-NOT core ubiquitin-protein ligase subunit MOT2): null, systematic mutation set, high pressure (25MPa), growth is reduced by 50% of more relative to wt after exposure to high pressure in a hydrostatic cha PMID:18245339
- YDJ1 (type I HSP40 co-chaperone YDJ1): null, systematic mutation set, high pressure (25MPa), growth is reduced by 50% of more relative to wt after exposure to high pressure in a hydrostatic cha PMID:18245339
- EGO2 (Ego2p): null, classical genetics, high pressure (25MPa), marked high pressure sensitivity PMID:32801125
- VPS45 (Vps45p): null, systematic mutation set, high pressure (25MPa), growth is reduced by 50% of more relative to wt after exposure to high pressure in a hydrostatic cha PMID:18245339; null, classical genetics, high pressure (25MPa), marked increased in sensitivity to high pressure PMID:32801125
- CSF1 (Csf1p): null, systematic mutation set, high pressure (25MPa), growth is reduced by 50% of more relative to wt after exposure to high pressure in a hydrostatic cha PMID:18245339; null, classical genetics, high pressure (25MPa), growth is reduced relative to wt after exposure to high pressure in a hydrostatic chamber; restorati PMID:31797992
- MRF1 (Mrf1p): null, systematic mutation set, high pressure (25MPa), growth is reduced by 50% of more relative to wt after exposure to high pressure in a hydrostatic cha PMID:18245339; null, classical genetics, high pressure (25MPa), growth is reduced relative to wt after exposure to high pressure in a hydrostatic chamber; restorati PMID:31797992
- MTC6 (Mtc6p): null, systematic mutation set, high pressure (25MPa), growth is reduced by 50% of more relative to wt after exposure to high pressure in a hydrostatic cha PMID:18245339; null, classical genetics, high pressure (25MPa), growth is reduced relative to wt after exposure to high pressure in a hydrostatic chamber; restorati PMID:31797992; null, classical genetics, high pressure (25MPa), large reduction in growth relative to wt after exposure to 25 MPa in a high pressure chamber PMID:38621657; 5 more
- HSP31 (glutathione-independent methylglyoxalase): null, systematic mutation set, high pressure (25MPa), growth is reduced by 50% of more relative to wt after exposure to high pressure in a hydrostatic cha PMID:18245339; null, classical genetics, high pressure (25MPa), growth is reduced relative to wt after exposure to high pressure in a hydrostatic chamber; restorati PMID:31797992
- PKC1 (protein kinase C): null, classical genetics, high pressure (25MPa), severe growth defect at 25MPa indicating sensitivity to high pressure PMID:37379203
- DLT1 (Dlt1p): null, systematic mutation set, high pressure (25MPa), growth is reduced by 50% of more relative to wt after exposure to high pressure in a hydrostatic cha PMID:18245339; null, classical genetics, high pressure (25MPa), growth is reduced relative to wt after exposure to high pressure in a hydrostatic chamber; restorati PMID:31797992
- GTR1 (Rag GTPase GTR1): null, classical genetics, high pressure (25MPa), growth is reduced relative to wt after exposure to high pressure in a hydrostatic chamber; growth is PMID:18245339; null, systematic mutation set, high pressure (25MPa), growth is reduced by 50% of more relative to wt after exposure to high pressure in a hydrostatic cha PMID:18245339; null, classical genetics, high pressure (25MPa), marked high pressure sensitivity PMID:32801125; 1 more
- PAR32 (Par32p): null, systematic mutation set, high pressure (25MPa), growth is reduced by 50% of more relative to wt after exposure to high pressure in a hydrostatic cha PMID:18245339; null, classical genetics, high pressure (25MPa), growth is reduced relative to wt after exposure to high pressure in a hydrostatic chamber; restorati PMID:31797992
- VPS54 (Vps54p): null, systematic mutation set, high pressure (25MPa), growth is reduced by 50% of more relative to wt after exposure to high pressure in a hydrostatic cha PMID:18245339; null, classical genetics, high pressure (25MPa), marked increased in sensitivity to high pressure PMID:32801125
- SEC22 (SNAP receptor SEC22): null, systematic mutation set, high pressure (25MPa), growth is reduced by 50% of more relative to wt after exposure to high pressure in a hydrostatic cha PMID:18245339
- IES2 (Ies2p): null, systematic mutation set, high pressure (25MPa), growth is reduced by 50% of more relative to wt after exposure to high pressure in a hydrostatic cha PMID:18245339
- BTN2 (Btn2p): null, homozygous diploid, reduced temperature (4°C) | high pressure (100MPa), less than 50% relative barotolerance after treatment with a pressure of 100 MPa for 16 hours at 4 de PMID:12910389
- SND3 (Snd3p): null, systematic mutation set, high pressure (25MPa), growth is reduced by 50% of more relative to wt after exposure to high pressure in a hydrostatic cha PMID:18245339
- ACO1 (aconitate hydratase ACO1): null, systematic mutation set, high pressure (25MPa), growth is reduced by 50% of more relative to wt after exposure to high pressure in a hydrostatic cha PMID:18245339
- ROM2 (Rho family guanine nucleotide exchange factor ROM2): null, classical genetics, high pressure (25MPa), severe growth defect at 25MPa indicating sensitivity to high pressure; suppressed by PKC1-R398P, a c PMID:37379203
- SAP155 (Sap155p): null, systematic mutation set, high pressure (25MPa), growth is reduced by 50% of more relative to wt after exposure to high pressure in a hydrostatic cha PMID:18245339; null, classical genetics, high pressure (25MPa), growth is reduced relative to wt after exposure to high pressure in a hydrostatic chamber; restorati PMID:31797992
- VPS34 (phosphatidylinositol 3-kinase VPS34): null, systematic mutation set, high pressure (25MPa), growth is reduced by 50% of more relative to wt after exposure to high pressure in a hydrostatic cha PMID:18245339; null, classical genetics, high pressure (25MPa), marked increased in sensitivity to high pressure PMID:32801125
- HOF1 (formin-binding protein HOF1): null, systematic mutation set, high pressure (25MPa), growth is reduced by 50% of more relative to wt after exposure to high pressure in a hydrostatic cha PMID:18245339
- TSA1 (thioredoxin peroxidase TSA1): null, classical genetics, high pressure (25MPa) PMID:34728328
- VPS52 (Vps52p): null, classical genetics, high pressure (25MPa), marked increased in sensitivity to high pressure PMID:32801125
- CDC50 (aminophospholipid translocase regulatory protein CDC50): null, systematic mutation set, high pressure (25MPa), growth is reduced by 50% of more relative to wt after exposure to high pressure in a hydrostatic cha PMID:18245339
- PLC1 (phosphatidylinositol phospholipase C): null, systematic mutation set, high pressure (25MPa), growth is reduced by 50% of more relative to wt after exposure to high pressure in a hydrostatic cha PMID:18245339
- THR4 (threonine synthase THR4): null, systematic mutation set, high pressure (25MPa), growth is reduced by 50% of more relative to wt after exposure to high pressure in a hydrostatic cha PMID:18245339; null, classical genetics, high pressure (25MPa), growth is reduced relative to wt after exposure to high pressure in a hydrostatic chamber; restorati PMID:31797992
- PEP3 (tethering complex subunit PEP3): null, systematic mutation set, high pressure (25MPa), growth is reduced by 50% of more relative to wt after exposure to high pressure in a hydrostatic cha PMID:18245339; null, classical genetics, high pressure (25MPa), marked increased in sensitivity to high pressure PMID:32801125
- RPL21A (60S ribosomal protein eL21 RPL21A): null, systematic mutation set, high pressure (25MPa), growth is reduced by 50% of more relative to wt after exposure to high pressure in a hydrostatic cha PMID:18245339
- ARO1 (pentafunctional protein ARO1p): null, systematic mutation set, high pressure (25MPa), growth is reduced by 50% of more relative to wt after exposure to high pressure in a hydrostatic cha PMID:18245339
- YDR008C: null, systematic mutation set, high pressure (25MPa), growth is reduced by 50% of more relative to wt after exposure to high pressure in a hydrostatic cha PMID:18245339
- IBA57 (Iba57p): null, systematic mutation set, high pressure (25MPa), growth is reduced by 50% of more relative to wt after exposure to high pressure in a hydrostatic cha PMID:18245339
- SOD1 (superoxide dismutase SOD1): null, classical genetics, high pressure (25MPa) PMID:34728328; reduction of function, classical genetics, high pressure (25MPa) PMID:34728328
- YGL218W: null, systematic mutation set, high pressure (25MPa), growth is reduced by 50% of more relative to wt after exposure to high pressure in a hydrostatic cha PMID:18245339
- MRP51 (mitochondrial 37S ribosomal protein bS1m MRP51): null, systematic mutation set, high pressure (25MPa), growth is reduced by 50% of more relative to wt after exposure to high pressure in a hydrostatic cha PMID:18245339
- MRPL22 (mitochondrial 54S ribosomal protein uL22m MRPL22): null, systematic mutation set, high pressure (25MPa), growth is reduced by 50% of more relative to wt after exposure to high pressure in a hydrostatic cha PMID:18245339
- FPS1 (Fps1p): null, classical genetics, high pressure (25MPa), severe growth defect at 25 MPa that is suppressed by 1M sorbitol PMID:37379203
- YDL172C: null, systematic mutation set, high pressure (25MPa), growth is reduced by 50% of more relative to wt after exposure to high pressure in a hydrostatic cha PMID:18245339; null, classical genetics, high pressure (25MPa), growth is reduced relative to wt after exposure to high pressure in a hydrostatic chamber; restorati PMID:31797992
- ELF1 (Elf1p): null, systematic mutation set, high pressure (25MPa), growth is reduced by 50% of more relative to wt after exposure to high pressure in a hydrostatic cha PMID:18245339
- SLM3 (tRNA-5-taurinomethyluridine 2-sulfurtransferase): null, systematic mutation set, high pressure (25MPa), growth is reduced by 50% of more relative to wt after exposure to high pressure in a hydrostatic cha PMID:18245339; null, classical genetics, high pressure (25MPa), growth is reduced relative to wt after exposure to high pressure in a hydrostatic chamber; restorati PMID:31797992
- HOM3 (aspartate kinase): null, systematic mutation set, high pressure (25MPa), growth is reduced by 50% of more relative to wt after exposure to high pressure in a hydrostatic cha PMID:18245339
- MRPL38 (mitochondrial 54S ribosomal protein uL14m MRPL38): null, systematic mutation set, high pressure (25MPa), growth is reduced by 50% of more relative to wt after exposure to high pressure in a hydrostatic cha PMID:18245339; null, classical genetics, high pressure (25MPa), growth is reduced relative to wt after exposure to high pressure in a hydrostatic chamber; restorati PMID:31797992
- VAM6 (Vam6p): null, classical genetics, high pressure (25MPa), marked high pressure sensitivity PMID:32801125
- TCO89 (Tco89p): null, classical genetics, high pressure (25MPa), marked high pressure sensitivity PMID:32801125
- CHC1 (clathrin heavy chain): null, systematic mutation set, high pressure (25MPa), growth is reduced by 50% of more relative to wt after exposure to high pressure in a hydrostatic cha PMID:18245339; null, classical genetics, high pressure (25MPa), growth is reduced relative to wt after exposure to high pressure in a hydrostatic chamber; restorati PMID:31797992
- AVL9 (Avl9p): null, systematic mutation set, high pressure (25MPa), growth is reduced by 50% of more relative to wt after exposure to high pressure in a hydrostatic cha PMID:18245339
- ERG6 (sterol 24-C-methyltransferase): null, classical genetics, high pressure (25MPa), growth is reduced relative to wt after exposure to high pressure in a hydrostatic chamber; restorati PMID:31797992
- RPB4 (DNA-directed RNA polymerase II subunit RPB4): null, systematic mutation set, high pressure (25MPa), growth is reduced by 50% of more relative to wt after exposure to high pressure in a hydrostatic cha PMID:18245339
- YPK1 (serine/threonine protein kinase YPK1): null, classical genetics, high pressure (25MPa), severe growth defect at 25MPa indicating sensitivity to high pressure PMID:37379203; reduction of function, classical genetics, high pressure (25MPa), severe growth defect at 25MPa indicating sensitivity to high pressure PMID:37379203
- ERG24 (delta(14)-sterol reductase): null, systematic mutation set, high pressure (25MPa), growth is reduced by 50% of more relative to wt after exposure to high pressure in a hydrostatic cha PMID:18245339; null, classical genetics, high pressure (25MPa), growth is reduced relative to wt after exposure to high pressure in a hydrostatic chamber; restorati PMID:31797992
- LEU3 (leucine-responsive transcriptional regulator LEU3): null, systematic mutation set, high pressure (25MPa), growth is reduced by 50% of more relative to wt after exposure to high pressure in a hydrostatic cha PMID:18245339; null, classical genetics, high pressure (25MPa), growth is reduced relative to wt after exposure to high pressure in a hydrostatic chamber; restorati PMID:31797992
- CCR4 (CCR4-NOT core exoribonuclease subunit CCR4): null, systematic mutation set, high pressure (25MPa), growth is reduced by 50% of more relative to wt after exposure to high pressure in a hydrostatic cha PMID:18245339
- COX1 (cytochrome c oxidase subunit 1): null, classical genetics PMID:25881710
- CLA4 (serine/threonine protein kinase CLA4): null, systematic mutation set, high pressure (25MPa), growth is reduced by 50% of more relative to wt after exposure to high pressure in a hydrostatic cha PMID:18245339
- HMX1 (Hmx1p): null, classical genetics, high pressure (25MPa) PMID:34728328
- SHE3 (She3p): null, systematic mutation set, high pressure (25MPa), growth is reduced by 50% of more relative to wt after exposure to high pressure in a hydrostatic cha PMID:18245339; null, classical genetics, high pressure (25MPa), growth is reduced relative to wt after exposure to high pressure in a hydrostatic chamber; restorati PMID:31797992
- YDR442W: null, systematic mutation set, high pressure (25MPa), growth is reduced by 50% of more relative to wt after exposure to high pressure in a hydrostatic cha PMID:18245339
- LST4 (Lst4p): null, classical genetics, high pressure (25MPa), marked high pressure sensitivity PMID:32801125
- TMA10 (Tma10p): null, homozygous diploid, reduced temperature (4°C) | high pressure (100MPa), less than 50% relative barotolerance after treatment with a pressure of 100 MPa for 16 hours at 4 de PMID:12910389
- CDC73 (Cdc73p): null, systematic mutation set, high pressure (25MPa), growth is reduced by 50% of more relative to wt after exposure to high pressure in a hydrostatic cha PMID:18245339
- LST7 (Lst7p): null, classical genetics, high pressure (25MPa), marked high pressure sensitivity PMID:32801125
- POP2 (CCR4-NOT core DEDD family RNase subunit POP2): null, systematic mutation set, high pressure (25MPa), growth is reduced by 50% of more relative to wt after exposure to high pressure in a hydrostatic cha PMID:18245339
- CCS1 (copper chaperone CCS1): null, classical genetics, high pressure (25MPa) PMID:34728328
- ERG3 (C-5 sterol desaturase): null, classical genetics, high pressure (25MPa), growth is reduced relative to wt after exposure to high pressure in a hydrostatic chamber; restorati PMID:31797992
- PEP7 (phosphatidylinositol-3-phosphate binding protein): null, classical genetics, high pressure (25MPa), marked increased in sensitivity to high pressure PMID:32801125
- BCK1 (mitogen-activated protein kinase kinase kinase BCK1): null, classical genetics, high pressure (25MPa), severe growth defect at 25MPa indicating sensitivity to high pressure PMID:37379203
- VPS15 (ubiquitin-binding serine/threonine protein kinase VPS15): null, classical genetics, high pressure (25MPa), marked increased in sensitivity to high pressure PMID:32801125
- VID24 (glucose-induced degradation complex subunit VID24): null, systematic mutation set, high pressure (25MPa), growth is reduced by 50% of more relative to wt after exposure to high pressure in a hydrostatic cha PMID:18245339; null, classical genetics, high pressure (25MPa), growth is reduced relative to wt after exposure to high pressure in a hydrostatic chamber; restorati PMID:31797992
- SCH9 (serine/threonine protein kinase SCH9): null, classical genetics, high pressure (25MPa), moderate increase in sensitivity to high pressure PMID:32801125
- TAF14 (TATA-binding protein-associated factor TAF14): null, systematic mutation set, high pressure (25MPa), growth is reduced by 50% of more relative to wt after exposure to high pressure in a hydrostatic cha PMID:18245339; null, classical genetics, high pressure (25MPa), growth is reduced relative to wt after exposure to high pressure in a hydrostatic chamber; restorati PMID:31797992
- LRG1 (GTPase-activating protein LRG1): null, classical genetics, high pressure (25MPa), moderate growth defect at 25MPa indicating sensitivity to high pressure PMID:37379203
- VPS16 (tethering complex subunit VPS16): null, classical genetics, high pressure (25MPa), marked increased in sensitivity to high pressure PMID:32801125
- GTR2 (Gtr2p): null, systematic mutation set, high pressure (25MPa), growth is reduced by 50% of more relative to wt after exposure to high pressure in a hydrostatic cha PMID:18245339; null, classical genetics, high pressure (25MPa), marked high pressure sensitivity PMID:32801125; reduction of function, classical genetics, high pressure (25MPa), marked high pressure sensitivity PMID:32801125
- TRP1 (phosphoribosylanthranilate isomerase TRP1): null, systematic mutation set, high pressure (25MPa), growth is reduced by 50% of more relative to wt after exposure to high pressure in a hydrostatic cha PMID:18245339
- SNF1 (AMP-activated serine/threonine-protein kinase catalytic subunit SNF1): null, systematic mutation set, high pressure (25MPa), growth is reduced by 50% of more relative to wt after exposure to high pressure in a hydrostatic cha PMID:18245339
- SLT2 (mitogen-activated serine/threonine-protein kinase SLT2): null, classical genetics, high pressure (25MPa), severe growth defect at 25MPa indicating sensitivity to high pressure; rescued by the addition of 1M PMID:37379203
- UBI4 (ubiquitin): null, homozygous diploid, reduced temperature (4°C) | high pressure (100MPa), less than 50% relative barotolerance after treatment with a pressure of 100 MPa for 16 hours at 4 de PMID:12910389
- RPN7 (proteasome regulatory particle lid subunit RPN7): null, homozygous diploid, reduced temperature (4°C) | high pressure (100MPa), less than 50% relative barotolerance after treatment with a pressure of 100 MPa for 16 hours at 4 de PMID:12910389
- CPR6 (peptidylprolyl isomerase CPR6): null, homozygous diploid, reduced temperature (4°C) | high pressure (100MPa), less than 50% relative barotolerance after treatment with a pressure of 100 MPa for 16 hours at 4 de PMID:12910389
- DRS2 (aminophospholipid-translocating P4-type ATPase DRS2): null, classical genetics, high pressure (25MPa), growth is reduced at high pressure in a hydrostatic chamber, even though the null has a growth defec PMID:18245339
- YAP1 (DNA-binding transcription factor YAP1): null, classical genetics, high pressure (25MPa) PMID:34728328
- YAF9 (YEATS domain-containing protein YAF9): null, systematic mutation set, high pressure (25MPa), growth is reduced by 50% of more relative to wt after exposure to high pressure in a hydrostatic cha PMID:18245339
- TRP5 (tryptophan synthase TRP5): null, systematic mutation set, high pressure (25MPa), growth is reduced by 50% of more relative to wt after exposure to high pressure in a hydrostatic cha PMID:18245339
- ARO2 (bifunctional chorismate synthase/riboflavin reductase): null, systematic mutation set, high pressure (25MPa), growth is reduced by 50% of more relative to wt after exposure to high pressure in a hydrostatic cha PMID:18245339
- SLG1 (Slg1p): null, classical genetics, high pressure (25MPa), moderate growth defect at 25 MPa, whereas deletion of other sensors (wsc1-Δ, wsc2-Δ, mid2-Δ and mtl1 PMID:37379203; reduction of function, classical genetics, high pressure (25MPa), sensitivity to high pressure PMID:37379203; reduction of function, classical genetics, high pressure (25MPa), growth defect at 25MPa indicating sensitivity to high pressure PMID:37379203
- PAF1 (Paf1p): null, systematic mutation set, high pressure (25MPa), growth is reduced by 50% of more relative to wt after exposure to high pressure in a hydrostatic cha PMID:18245339
- ERG2 (C-8 sterol isomerase ERG2): null, classical genetics, high pressure (25MPa), growth is reduced relative to wt after exposure to high pressure in a hydrostatic chamber; restorati PMID:31797992
- AKR1 (palmitoyltransferase AKR1): null, systematic mutation set, high pressure (25MPa), growth is reduced by 50% of more relative to wt after exposure to high pressure in a hydrostatic cha PMID:18245339
